Set: Intellectual Disability
Species: Homo sapiens
Database: Harmonizome dataset CTD Gene-Disease Associations
Description: A specific developmental disorder that involves significant limitations both in mental functioning and in adaptive behavior such as communicating, taking care of him or herself, and social skills. (Human Disease Ontology, DOID_1059)
Link: http://ctdbase.org/detail.go?type=disease&acc=MESH:D008607
Set type: disease
Association: gene-disease associations by manual literature curation
Measurement: association by literature curation

Genes (126):
SCN8A, CA8, HEXA, VRK1, KDM6B, MAN1B1, MEF2C, PAX6, SCAPER, CCBE1, ZBTB40, NF1, DYNC1H1, CASP2, FGFR2, ASCC3, CIC, SURF1, BDNF, KDM5A, KDM5C, NRXN1, GRIN2B, GNAS, LARP7,
YY1, CHL1, ERLIN2, HYCC1, MCC, NDST1, ADK, ZCCHC8, C12orf57, TRMT1, L2HGDH, PTCHD1, FRY, SRGAP3, LAMA1, WDR62, SLC2A1, TSEN2, KIFBP, LINS1, SYNGAP1, PRKCG, TMCO1, UROC1, FOLR1,
MECP2, MED13L, DNMT3A, PTEN, RALGDS, SLC4A10, CAPN10, PEX6, CACNA1G, VIP, BBS7, CALCA, ZNF526, PECR, AHI1, PDHX, NTF4, TSEN54, SLC31A1, TMEM135, COQ5, ENTPD1, GON4L, FASN, H4C2,
SC5D, POLR3B, ALDH5A1, TH, DOCK8, SRD5A3, ADRA2B, INPP4A, SHANK3, SHANK2, SETBP1, CCNA2, KCNA2, ELP2, FMR1, RGS7, GAMT, STRA6, CNKSR1, TTI2, KIF7, H3-4, PARP1, UBR7, AP4M1,
INPP5E, LETM1, FOXG1, NAGLU, ASCL1, EEF1B2, IQSEC2, DEAF1, CNDP1, TSEN34, AP4E1, PRKRA, HDAC4, COL18A1, PMM2, APC, RAI1, ACBD6, NSD1, TAF2, RAB39B, WDR45B, ARL14EP, RABL6, DISC1,
KANSL1
